GALANGIN
Homo sapiens, DGIdb

Targets (8):
- CYP2D6 (cytochrome P450 family 2 subfamily D member 6 (gene/pseudogene)): DTC
- ADORA2A (adenosine A2a receptor): inhibitor; GuideToPharmacology
- ADORA3 (adenosine A3 receptor): inhibitor; GuideToPharmacology
- CYP2C9 (cytochrome P450 family 2 subfamily C member 9): DTC
- CYP3A4 (cytochrome P450 family 3 subfamily A member 4): DTC
- ATAD5 (ATPase family AAA domain containing 5): DTC
- TRPC5 (transient receptor potential cation channel subfamily C member 5): blocker; GuideToPharmacology
- CYP2C19 (cytochrome P450 family 2 subfamily C member 19): DTC
